# glycerophospholipid phospholipase A1 activity

Organism: Canis lupus familiaris
Source: Gene Ontology annotations
Aspect: molecular function
Evidence codes: IBA biological aspect of ancestor; IEA electronic annotation; ISS sequence or structural similarity

Catalysis of the reaction: a 1,2-diacyl-sn-glycero-3-phospholipid + H2O = a 2-acyl-sn-glycero-3-phospholipid + a fatty acid + H+. Note that the substrate has a diacyl group attached to the glycerol group.

Genes annotated directly (7):
- ABHD3 (abhydrolase domain containing 3, phospholipase): enables, IEA; IBA
- PLAAT3 (phospholipase A and acyltransferase 3): enables, IEA
- PNLIPRP3 (pancreatic lipase related protein 3): enables, IBA
- LPL (lipoprotein lipase): enables, IBA
- LIPG (lipase G, endothelial type): enables, IEA; IBA
- PLA2G15 (phospholipase A2 group XV): enables, IEA; ISS
- LIPC (lipase C, hepatic type): enables, IEA; IBA

Genes annotated directly: enables, IBA; IEA (5):
- PLAAT4 (phospholipase A and acyltransferase 4)
- PLA1A (phospholipase A1 member A)
- PLAAT1 (phospholipase A and acyltransferase 1)
- A0A8I3N3D5
- PLAAT5 (phospholipase A and acyltransferase 5)

Identifier: GO:0008970
Parent terms: is a A1-type glycerophospholipase activity
